YWHAB (Homo sapiens): relations recorded in curated interaction databases (part 2 of 2)

YWHAB interacts with MDH1 (BioGRID) [PMID 31536960]; MDM4 (IntAct/BioGRID/HPRD) [PMID 16227609, 16511560, 18356162, 21925390, 29523541]; MELK (IntAct/BioGRID) [PMID 35271311, 36931259]; MEPCE (BioGRID) [PMID 29845934]; MERTK (BioGRID) [PMID 36736316]; MEX3B (BioGRID) [PMID 18779327, 32460013]; MICALL1 (IntAct/BioGRID/HPRD) [PMID 15324660, 17353931, 28514442, 33961781, 35271311]; MIEF1 (IntAct/BioGRID) [PMID 36931259]; MIIP (IntAct/BioGRID) [PMID 28514442, 33961781, 36931259]; MINK1 (IntAct/BioGRID/HPRD) [PMID 15032605, 36931259]; MIS12 (BioGRID) [PMID 35271311]; MITF (IntAct/BioGRID) [PMID 28514442, 33961781]; MLX (BioGRID) [PMID 35271311]; MLXIP (IntAct/BioGRID) [PMID 12446771, 36931259]; MORC3 (IntAct/BioGRID) [PMID 36931259]; MPHOSPH9 (IntAct/BioGRID) [PMID 36931259]; MPRIP (IntAct/BioGRID/HPRD) [PMID 15324660, 17353931, 28514442, 33961781, 35271311, 36931259]; MS4A1 (BioGRID) [PMID 35271311]; MST1R (BioGRID/HPRD) [PMID 12919677, 14505491]; MTBP (BioGRID) [PMID 35271311]; MTCL1 (IntAct/BioGRID) [PMID 36931259]; MTCL2 (IntAct/BioGRID) [PMID 35271311, 36931259]; MTMR12 (IntAct/BioGRID) [PMID 24255178, 36931259]; MTMR3 (IntAct/BioGRID) [PMID 28514442, 33961781, 35271311]; MTMR4 (IntAct/BioGRID) [PMID 27432908, 28514442, 28675297, 33961781, 35271311, 36931259].
YWHAB interacts with MTNR1A (IntAct/BioGRID) [PMID 26514267]; MTNR1B (IntAct/BioGRID) [PMID 26514267]; MTOR (IntAct/BioGRID) [PMID 35271311, 36931259]; MTREX (IntAct/BioGRID) [PMID 24255178, 36931259]; MTSS2 (IntAct/BioGRID) [PMID 36931259]; MYC (IntAct/BioGRID) [PMID 17314511, 29467282, 35013218, 36424410]; MYCBP (IntAct/BioGRID) [PMID 36931259]; MYCBP2 (IntAct/BioGRID) [PMID 15324660, 17353931, 28514442, 35271311, 36931259]; MYCN (BioGRID) [PMID 35013218]; MYO1C (IntAct) [PMID 24636949]; MYO9A (IntAct/BioGRID) [PMID 36931259]; N4BP3 (IntAct/BioGRID) [PMID 28514442, 33961781, 35271311, 36931259]; NAA40 (BioGRID) [PMID 35271311]; NADK (IntAct/BioGRID) [PMID 24255178, 28514442, 33961781, 35271311, 36931259]; NAV1 (IntAct/BioGRID) [PMID 24255178, 28514442, 33961781, 35271311, 36931259]; NAV2 (IntAct/BioGRID) [PMID 36931259]; NCAM2 (IntAct) [PMID 35914814]; NCAPD3 (BioGRID) [PMID 26344197]; NCKAP1 (IntAct/BioGRID) [PMID 15324660, 17353931, 24255178, 28514442, 35271311, 35831314]; NCKAP5L (IntAct/BioGRID) [PMID 36931259]; NCKIPSD (IntAct/BioGRID) [PMID 24255178]; NCS1 (BioGRID) [PMID 35271311]; NDE1 (BioGRID) [PMID 35271311]; NECTIN2 (IntAct/BioGRID) [PMID 36931259]; NEDD4 (IntAct/BioGRID) [PMID 24981860].
YWHAB interacts with NEDD4L (IntAct/BioGRID) [PMID 20338996, 34294877, 36931259]; NEK1 (IntAct/BioGRID) [PMID 28514442, 33961781, 35271311, 36931259]; NEK4 (IntAct/BioGRID) [PMID 25798074]; NELFA (IntAct/BioGRID) [PMID 24255178]; NELFB (IntAct/BioGRID) [PMID 24255178, 35271311, 36931259]; NELFE (IntAct/BioGRID) [PMID 36931259]; NF1 (IntAct/BioGRID) [PMID 24255178, 35271311, 36931259]; NFATC2 (BioGRID) [PMID 27637333]; NFATC3 (IntAct/BioGRID) [PMID 36931259]; NFU1 (BioGRID) [PMID 31536960]; NGB (BioGRID) [PMID 31405213]; NHERF1 (BioGRID) [PMID 22863883]; NHS (IntAct/BioGRID) [PMID 36931259]; NHSL1 (IntAct/BioGRID) [PMID 36931259]; NHSL3 (IntAct/BioGRID) [PMID 36931259]; NINL (BioGRID) [PMID 26485645]; NKD2 (IntAct/BioGRID) [PMID 28514442, 33961781, 36931259]; NPFFR2 (HPRD) [PMID 15324660]; NRBP1 (BioGRID) [PMID 35831314]; NTRK1 (BioGRID) [PMID 25921289]; NUAK1 (IntAct/BioGRID) [PMID 32707033]; NUB1 (IntAct/BioGRID) [PMID 36931259]; NUDCD2 (BioGRID) [PMID 32665550]; NUMB (IntAct/BioGRID) [PMID 35271311, 36931259]; NUMBL (IntAct/BioGRID) [PMID 28514442, 33961781, 35271311, 36931259].
YWHAB interacts with NUPR1 (BioGRID) [PMID 32780723]; OAT (BioGRID) [PMID 31536960]; OGT (BioGRID) [PMID 35271311]; OPTN (IntAct/BioGRID) [PMID 21903422]; OSBP (BioGRID) [PMID 35831314]; OSBPL3 (IntAct/BioGRID/HPRD) [PMID 15324660, 17353931, 28514442, 33961781, 35271311]; OSBPL6 (IntAct/BioGRID) [PMID 28514442, 33961781, 36931259]; OTOG (IntAct/BioGRID) [PMID 36931259]; OTUB1 (IntAct) [PMID 26752685]; OTUD7B (IntAct) [PMID 18029035]; P2RY6 (IntAct/BioGRID) [PMID 30833792]; P4HB (BioGRID) [PMID 35271311]; PABIR1 (IntAct/BioGRID) [PMID 36931259]; PABIR2 (IntAct/BioGRID) [PMID 28514442, 33961781, 36931259]; PABPC4 (BioGRID) [PMID 35271311]; PACS2 (IntAct/BioGRID) [PMID 28514442, 33961781]; PAFAH1B1 (BioGRID) [PMID 35271311]; PAFAH1B2 (BioGRID) [PMID 22863883]; PAICS (BioGRID) [PMID 35271311]; PAK2 (BioGRID) [PMID 22863883]; PAK4 (IntAct/BioGRID) [PMID 17353931, 24255178, 28514442, 29100370, 32707033, 33961781 and 2 more]; PAK5 (IntAct/BioGRID) [PMID 32707033]; PAK6 (IntAct/BioGRID) [PMID 32707033]; PANK2 (IntAct/BioGRID) [PMID 28514442, 33961781, 36931259]; PANK3 (IntAct/BioGRID) [PMID 36931259].
YWHAB interacts with PARD3 (IntAct/BioGRID/HPRD) [PMID 14676191, 15324660, 17353931, 24255178, 28514442, 33961781 and 2 more]; PARD3B (IntAct/BioGRID) [PMID 36931259]; PARD6B (HPRD) [PMID 14676191]; PARK7 (IntAct/BioGRID) [PMID 29128334]; PARP8 (IntAct/BioGRID) [PMID 24255178]; PCM1 (IntAct/BioGRID) [PMID 36931259]; PDCL2 (HPRD) [PMID 12424248]; PDE3B (HPRD) [PMID 12453887]; PDE4B (BioGRID) [PMID 34039624]; PDE6D (DIP/BioGRID) [PMID 26455799, 35271311]; PDE7A (BioGRID) [PMID 35271311]; PDE7B (BioGRID) [PMID 33961781]; PDIA4 (BioGRID) [PMID 24981860]; PDLIM5 (BioGRID) [PMID 35831314]; PDPK1 (IntAct/BioGRID) [PMID 31980649, 36503900, 36736316]; PEAK1 (IntAct/BioGRID) [PMID 36931259]; PEBP1 (IntAct/BioGRID) [PMID 31980649]; PFDN2 (BioGRID) [PMID 35831314]; PFKFB2 (IntAct/BioGRID) [PMID 24255178, 28514442, 33961781, 35271311, 36931259]; PFKFB3 (IntAct/BioGRID) [PMID 28514442, 33961781]; PFKFB4 (IntAct/BioGRID) [PMID 28514442, 33961781]; PGD (BioGRID) [PMID 22863883]; PHACTR4 (IntAct/BioGRID) [PMID 28514442, 33961781, 36931259]; PHB1 (IntAct/BioGRID) [PMID 19725029]; PHF3 (IntAct/BioGRID) [PMID 28514442, 33961781].
YWHAB interacts with PHLDB1 (IntAct/BioGRID) [PMID 36931259]; PHLDB2 (IntAct/BioGRID) [PMID 24255178, 28514442, 33961781, 35271311, 36931259]; PI4KB (IntAct/BioGRID/HPRD) [PMID 15324660, 17353931, 24255178, 28514442, 33961781, 35271311]; PIBF1 (IntAct/BioGRID) [PMID 36931259]; PIK3C2A (IntAct/BioGRID) [PMID 24255178, 28514442, 33961781, 35271311, 36931259]; PIK3C2B (IntAct/BioGRID) [PMID 28514442, 33961781, 36931259]; PIK3R2 (IntAct/BioGRID/HPRD) [PMID 15324660]; PIK3R4 (IntAct/BioGRID/HPRD) [PMID 15324660, 17353931]; PIP4K2C (BioGRID) [PMID 35831314]; PITHD1 (BioGRID) [PMID 26344197]; PITPNC1 (IntAct/BioGRID) [PMID 26977884, 36931259]; PKHD1 (BioGRID/HPRD) [PMID 14676191, 15324660, 17353931, 24255178, 33961781, 35271311 and 1 more]; PKP2 (IntAct/BioGRID) [PMID 24255178, 28514442, 33961781, 36931259]; PLCH1 (IntAct/BioGRID) [PMID 28514442, 33961781, 35271311, 36931259]; PLEKHA1 (IntAct/BioGRID) [PMID 36931259]; PLEKHA2 (IntAct/BioGRID) [PMID 36931259]; PLEKHA4 (BioGRID) [PMID 31091453]; PLEKHA5 (IntAct/BioGRID) [PMID 24255178, 35271311, 36931259]; PLEKHA7 (IntAct/BioGRID) [PMID 24255178, 28514442, 33961781, 35271311, 36931259]; PLEKHF2 (BioGRID) [PMID 35831314]; PLEKHG3 (IntAct/BioGRID) [PMID 28514442, 36931259]; PLEKHG5 (IntAct/BioGRID) [PMID 28514442, 33961781]; PLEKHM3 (IntAct/BioGRID) [PMID 36931259]; PLEKHO2 (IntAct/BioGRID) [PMID 28514442, 33961781]; PLK4 (IntAct/BioGRID) [PMID 28514442, 33961781].
YWHAB interacts with POLD1 (BioGRID) [PMID 27684187]; POTEF (IntAct/BioGRID) [PMID 36931259]; PPARG (BioGRID) [PMID 26260846]; PPEF1 (IntAct/BioGRID) [PMID 28330616]; PPFIA1 (IntAct/BioGRID) [PMID 24255178, 28514442, 33961781, 36931259]; PPFIBP1 (IntAct/BioGRID) [PMID 17353931, 24255178, 28514442, 33961781, 35271311, 36931259]; PPIE (BioGRID) [PMID 27684187]; PPIP5K2 (IntAct/BioGRID) [PMID 28514442, 33961781]; PPM1D (IntAct/BioGRID) [PMID 28330616]; PPM1H (IntAct/BioGRID) [PMID 24255178, 27880917, 36931259]; PPP1CA (BioGRID) [PMID 35831314]; PPP1CC (IntAct/BioGRID) [PMID 28330616]; PPP1R12A (IntAct/BioGRID) [PMID 18094049, 36931259]; PPP1R12C (IntAct/BioGRID) [PMID 36931259]; PPP1R3D (IntAct/BioGRID) [PMID 28514442, 33961781]; PPP1R3E (IntAct/BioGRID) [PMID 36931259]; PPP2R1A (IntAct/BioGRID) [PMID 28330616]; PPP2R5C (BioGRID) [PMID 35271311]; PPP2R5D (IntAct/BioGRID) [PMID 24255178]; PPP4R4 (IntAct/BioGRID) [PMID 36931259]; PPP5C (IntAct/BioGRID) [PMID 28330616]; PPT1 (BioGRID) [PMID 26217791]; PPTC7 (IntAct/BioGRID) [PMID 28330616]; PRDX3 (BioGRID) [PMID 24981860]; PRICKLE3 (IntAct/BioGRID) [PMID 28514442, 33961781].
YWHAB interacts with PRKAA1 (BioGRID) [PMID 36736316]; PRKAA2 (BioGRID) [PMID 36736316]; PRKCD (HPRD) [PMID 16024783]; PRKCE (IntAct/BioGRID) [PMID 31980649]; PRKCG (HPRD) [PMID 14676191]; PRKCI (BioGRID) [PMID 35271311]; PRKCZ (IntAct/BioGRID/HPRD) [PMID 10620507, 21900206]; PRKDC (IntAct) [PMID 15324660]; PRKN (BioGRID) [PMID 35256949, 35509820]; PRMT1 (BioGRID) [PMID 34728620]; PRMT5 (IntAct/BioGRID) [PMID 15324660, 36931259]; PRMT9 (BioGRID) [PMID 35271311]; PRPF31 (IntAct/BioGRID) [PMID 36931259]; PRPF6 (BioGRID) [PMID 10848612]; PRR5 (IntAct/BioGRID) [PMID 28514442, 33961781, 36931259]; PSD3 (IntAct/BioGRID) [PMID 36931259]; PSMB1 (BioGRID) [PMID 35271311]; PTMA (BioGRID) [PMID 30719818]; PTMS (BioGRID) [PMID 24981860]; PTOV1 (BioGRID) [PMID 34654719]; PTPDC1 (BioGRID) [PMID 27432908, 28675297]; PTPN13 (IntAct/BioGRID) [PMID 24255178, 36931259]; PTPN14 (IntAct/BioGRID) [PMID 22948661, 24255178, 27432908, 28514442, 33961781, 36931259]; PTPN21 (BioGRID) [PMID 35271311]; PTPN3 (IntAct/BioGRID/HPRD) [PMID 9341175, 17353931, 27432908, 27880917, 28330616, 28514442 and 3 more].
YWHAB interacts with PTPN4 (IntAct/BioGRID) [PMID 27432908, 28330616, 28675297]; PUM1 (IntAct/BioGRID) [PMID 24255178, 35271311, 36931259]; R3HDM1 (IntAct/BioGRID) [PMID 24255178, 28514442, 33961781, 35271311, 36931259]; R3HDM2 (IntAct/BioGRID) [PMID 24255178, 28514442, 33961781, 35271311]; RAB11FIP1 (IntAct/BioGRID) [PMID 24255178, 35271311, 36931259]; RAB11FIP2 (IntAct/BioGRID) [PMID 24255178, 28514442, 33961781, 35271311, 36931259]; RAB11FIP5 (IntAct/BioGRID) [PMID 36931259]; RABEP1 (IntAct/BioGRID) [PMID 28514442, 33961781, 35271311, 36931259]; RABGEF1 (IntAct/BioGRID/HPRD) [PMID 15324660, 17353931, 28514442, 33961781, 36931259]; RAC3 (BioGRID) [PMID 31871319]; RACGAP1 (IntAct/BioGRID/HPRD) [PMID 15324660, 17353931, 28514442, 33961781, 35271311]; RAD50 (BioGRID) [PMID 35831314]; RADIL (IntAct/BioGRID/HPRD) [PMID 15324660, 17353931, 35271311]; RAF1 (BIND/IntAct/DIP/BioGRID/HPRD) [PMID 7644510, 7882972, 7935795, 8085158, 8702721, 10620507 and 16 more]; RAI14 (IntAct/BioGRID/HPRD) [PMID 15324660, 17353931, 28514442, 33961781, 35271311]; RALGAPA1 (IntAct/BioGRID) [PMID 36931259]; RALGAPB (IntAct/BioGRID) [PMID 36931259]; RALGPS2 (IntAct/BioGRID/HPRD) [PMID 15324660, 17353931, 24255178, 28514442, 33961781, 35271311 and 1 more]; RANBP9 (BioGRID) [PMID 34383978]; RAP1GAP (IntAct/BioGRID) [PMID 36931259]; RAPGEF2 (BioGRID) [PMID 35271311]; RAPGEF6 (IntAct/BioGRID) [PMID 24255178, 36931259]; RASAL2 (IntAct/BioGRID) [PMID 24255178, 28514442, 33961781, 35271311, 36931259]; RASGRF1 (BioGRID) [PMID 9543386]; RASSF2 (IntAct/BioGRID) [PMID 24255178].
YWHAB interacts with RASSF8 (IntAct/BioGRID) [PMID 28514442, 33961781, 36931259]; RB1CC1 (BioGRID) [PMID 35271311]; RBM14 (IntAct/BioGRID) [PMID 36931259]; RBM7 (IntAct/BioGRID) [PMID 35271311, 36931259]; RBMX (BioGRID) [PMID 35831314]; RC3H1 (BioGRID) [PMID 30209976]; RC3H2 (BioGRID) [PMID 30209976]; RECQL4 (BioGRID) [PMID 29229926]; REEP2 (BioGRID) [PMID 35271311]; REEP3 (IntAct/BioGRID) [PMID 28514442, 33961781, 35271311, 36931259]; REEP4 (IntAct/BioGRID) [PMID 24255178, 28514442, 33961781, 35271311, 36931259]; REEP5 (BioGRID) [PMID 35271311]; REPS2 (IntAct) [PMID 18647389]; RET (BioGRID) [PMID 36931259]; REXO2 (BioGRID) [PMID 31536960]; RFX7 (IntAct/BioGRID) [PMID 28514442, 33961781, 36931259]; RGL2 (IntAct/BioGRID) [PMID 36931259]; RGS12 (IntAct/BioGRID) [PMID 28514442, 33961781, 36931259]; RGS3 (IntAct/BioGRID/HPRD) [PMID 10862767]; RGS7 (HPRD) [PMID 10862767]; RHOJ (BioGRID) [PMID 31871319]; RICTOR (IntAct/BioGRID) [PMID 17461779, 24255178, 28514442, 33961781, 35271311, 36931259]; RIGI (BioGRID) [PMID 32513696]; RIN1 (HPRD) [PMID 11784866]; RIN3 (IntAct/BioGRID) [PMID 32552912].
YWHAB interacts with RIOK1 (IntAct/BioGRID/HPRD) [PMID 15324660]; RIPK2 (BioGRID) [PMID 34152391]; RIPK4 (IntAct/BioGRID) [PMID 26972000, 28514442, 33961781]; RMDN2 (IntAct/BioGRID) [PMID 28514442, 33961781]; RMDN3 (IntAct/BioGRID/HPRD) [PMID 15324660, 17353931, 18771726, 21972092, 25862004, 28514442 and 2 more]; RND3 (IntAct/BioGRID) [PMID 23622247, 33961781]; RNF115 (BioGRID) [PMID 22315970, 35343654]; RNF43 (BioGRID) [PMID 35676246]; RNH1 (BioGRID) [PMID 35831314]; RNPS1 (IntAct/BioGRID/HPRD) [PMID 15324660, 17353931]; ROR2 (IntAct/BioGRID) [PMID 36931259]; RPAP3 (BioGRID) [PMID 35831314]; RPL23 (DIP) [PMID 26455799]; RPS27A (DIP/HPRD) [PMID 15324660, 26455799]; RPS6KA1 (IntAct/BioGRID/HPRD) [PMID 12618428, 36736316]; RPS6KA3 (BioGRID) [PMID 36736316]; RPS6KA4 (BioGRID) [PMID 36736316]; RRAGB (BioGRID) [PMID 22863883]; RRAS2 (BioGRID) [PMID 35271311]; RTKN (IntAct/BioGRID) [PMID 24255178, 36931259]; RTN3 (BioGRID) [PMID 35271311]; RUSC2 (IntAct/BioGRID) [PMID 36931259]; SAMD4A (IntAct/BioGRID) [PMID 24255178, 28514442, 30833792, 33961781, 36931259]; SAMD4B (IntAct/BioGRID) [PMID 15324660, 17353931, 24255178, 28514442, 29395067, 33961781 and 2 more]; SAMSN1 (BioGRID) [PMID 20478393].
YWHAB interacts with SAP130 (BioGRID) [PMID 35831314]; SAP18 (IntAct) [PMID 17353931]; SASH1 (IntAct/BioGRID) [PMID 28514442, 33961781, 36931259]; SCRIB (IntAct/BioGRID) [PMID 36931259]; SDHA (IntAct/BioGRID) [PMID 29128334]; SEC23B (IntAct/BioGRID) [PMID 36931259]; SEC24A (IntAct/BioGRID) [PMID 36931259]; SFN (IntAct/BioGRID) [PMID 28514442, 33961781, 35831314, 36931259]; SGTA (BioGRID) [PMID 22863883]; SH2D3A (BioGRID) [PMID 33961781]; SH3BP4 (IntAct/BioGRID) [PMID 17353931, 28514442, 33761321, 33961781, 35271311, 36931259]; SH3BP5L (IntAct/BioGRID) [PMID 17353931, 28514442, 33961781]; SH3D19 (IntAct/BioGRID) [PMID 36931259]; SH3PXD2A (IntAct/BioGRID) [PMID 24255178, 28514442, 33961781, 35271311, 36931259]; SH3RF1 (IntAct/BioGRID) [PMID 24255178, 36931259]; SH3RF3 (IntAct/BioGRID) [PMID 24255178, 28514442, 33961781]; SHCBP1 (BioGRID) [PMID 35271311]; SHKBP1 (IntAct/BioGRID) [PMID 24255178, 35271311]; SHOC2 (IntAct/BioGRID) [PMID 31980649]; SHROOM1 (IntAct/BioGRID) [PMID 28514442, 33961781]; SHROOM3 (IntAct/BioGRID) [PMID 24255178, 28514442, 33961781, 35271311, 36931259]; SHTN1 (IntAct/BioGRID) [PMID 35271311, 36931259]; SIK1 (IntAct/BioGRID) [PMID 32707033]; SIK2 (IntAct/BioGRID) [PMID 36931259]; SIK3 (IntAct/BioGRID) [PMID 22588126, 35271311, 36931259].
YWHAB interacts with SIPA1 (IntAct/BioGRID) [PMID 28514442, 33961781]; SIPA1L1 (IntAct/BioGRID) [PMID 28514442, 33961781, 35271311, 36931259]; SIPA1L2 (IntAct/BioGRID) [PMID 24255178, 28514442, 33961781, 35271311, 36931259]; SIPA1L3 (IntAct/BioGRID) [PMID 24255178, 28514442, 33961781, 36931259]; SKP1 (BioGRID) [PMID 35271311]; SKP2 (IntAct/BioGRID) [PMID 19270694]; SLAIN1 (IntAct/BioGRID) [PMID 28514442, 33961781]; SLAIN2 (IntAct/BioGRID) [PMID 28514442, 33961781]; SLC16A11 (IntAct) [PMID 28666119]; SLC25A17 (HPRD) [PMID 12446771]; SLC4A7 (IntAct/BioGRID/HPRD) [PMID 15324660, 17353931, 28514442, 33961781, 35271311, 36931259]; SLC8A1 (HPRD) [PMID 16679322]; SLC8A2 (HPRD) [PMID 16679322]; SLC8A3 (HPRD) [PMID 16679322]; SLC9A1 (IntAct/HPRD) [PMID 11279064, 16717153]; SLITRK1 (IntAct) [PMID 19640509]; SLK (BioGRID) [PMID 26344197, 35831314]; SMS (BioGRID) [PMID 22863883, 35831314]; SMTNL2 (IntAct/BioGRID) [PMID 28514442, 33961781]; SNCA (HPRD) [PMID 10407019]; SNRNP200 (IntAct/HPRD) [PMID 15324660, 17353931]; SNRPD1 (BioGRID) [PMID 35831314]; SOAT1 (IntAct/BioGRID) [PMID 29128334]; SOD1 (IntAct/BioGRID) [PMID 29128334]; SON (IntAct/BioGRID/HPRD) [PMID 15324660].
YWHAB interacts with SORBS1 (IntAct/BioGRID) [PMID 24255178, 36931259]; SORBS2 (IntAct/BioGRID) [PMID 24255178, 36931259]; SPARC (BioGRID) [PMID 31536960]; SPATA13 (IntAct/BioGRID) [PMID 28514442, 33961781]; SPATA18 (IntAct/BioGRID) [PMID 36931259]; SPECC1 (IntAct/BioGRID) [PMID 36931259]; SPEG (IntAct/BioGRID) [PMID 28514442, 33961781]; SPG11 (IntAct) [PMID 36096339]; SPIRE1 (IntAct/BioGRID) [PMID 28514442, 33961781]; SPIRE2 (IntAct/BioGRID) [PMID 28514442, 33961781, 36931259]; SPTAN1 (IntAct) [PMID 20598904]; SPTBN1 (BioGRID) [PMID 35831314]; SQSTM1 (BioGRID) [PMID 33545068]; SRC (HPRD) [PMID 8702721]; SRGAP1 (IntAct/BioGRID) [PMID 28514442, 33961781, 35271311]; SRGAP2 (IntAct/BioGRID) [PMID 24255178, 28514442, 33961781, 35271311, 36931259]; SRPK1 (IntAct) [PMID 15324660, 17353931]; SRPK2 (IntAct/BioGRID) [PMID 19592491, 23602568]; SRRM2 (IntAct/BioGRID/HPRD) [PMID 15324660, 17353931, 36931259]; SRSF10 (IntAct/BioGRID/HPRD) [PMID 15324660, 36931259]; SRSF12 (IntAct/BioGRID) [PMID 28514442, 33961781]; SRSF3 (IntAct/BioGRID/HPRD) [PMID 15324660, 17353931]; SSB (BioGRID) [PMID 35831314]; SSBP1 (BioGRID) [PMID 31536960]; SSH1 (IntAct/BioGRID) [PMID 15159416, 19329994, 27432908, 28675297].
YWHAB interacts with SSH2 (IntAct/BioGRID) [PMID 36931259]; SSTR4 (IntAct) [PMID 26617989]; SSX2IP (IntAct/BioGRID) [PMID 28514442, 35271311]; ST13 (BioGRID) [PMID 35831314]; STAC (IntAct/BioGRID) [PMID 28514442]; STAM (IntAct/BioGRID) [PMID 24255178]; STARD9 (IntAct/BioGRID) [PMID 36931259]; STIM1 (BioGRID) [PMID 35271311]; STIM2 (BioGRID) [PMID 35271311]; STK25 (BioGRID) [PMID 36736316]; STK3 (IntAct/BioGRID) [PMID 24255178, 36736316]; STK38 (IntAct/BioGRID/HPRD) [PMID 15324660]; STK38L (IntAct/BioGRID) [PMID 15324660]; STK4 (BioGRID) [PMID 36736316]; STOX2 (IntAct/BioGRID) [PMID 36931259]; SUCO (IntAct/BioGRID) [PMID 28514442, 33961781]; SUMO2 (BioGRID) [PMID 24981860]; SUN2 (IntAct/BioGRID) [PMID 30833792]; SVIL (IntAct/BioGRID) [PMID 36931259]; SYDE1 (IntAct/BioGRID) [PMID 36931259]; SYDE2 (IntAct/BioGRID) [PMID 28514442, 33961781, 35271311, 36931259]; SYN2 (BioGRID) [PMID 35271311]; SYNJ2 (IntAct/BioGRID) [PMID 33961781, 36931259]; SYNRG (IntAct/BioGRID) [PMID 36931259]; TAB1 (IntAct/BioGRID) [PMID 36931259].
YWHAB interacts with TAGLN2 (BioGRID) [PMID 35271311]; TANC1 (IntAct/BioGRID) [PMID 36931259]; TANC2 (IntAct/BioGRID) [PMID 24255178, 36931259]; TAOK1 (IntAct/BioGRID) [PMID 28514442, 33961781]; TBC1D1 (IntAct/BioGRID) [PMID 24255178, 28514442, 33961781, 35271311, 36931259]; TBC1D10B (IntAct/BioGRID) [PMID 36931259]; TBC1D22A (IntAct/BioGRID) [PMID 24255178]; TBC1D22B (IntAct/BioGRID) [PMID 24255178]; TBC1D4 (IntAct/BioGRID) [PMID 24255178, 28514442, 33961781, 35271311, 36931259]; TBC1D5 (IntAct/BioGRID) [PMID 24255178, 36931259]; TBC1D7 (BioGRID) [PMID 35271311]; TCF25 (BioGRID) [PMID 35271311]; TESK1 (IntAct/BioGRID/HPRD) [PMID 11555644]; TESK2 (IntAct/BioGRID/HPRD) [PMID 11555644, 28514442, 32707033, 33961781, 36931259]; TESPA1 (IntAct/BioGRID) [PMID 28514442]; TET2 (BioGRID) [PMID 35271311]; TFCP2 (BioGRID) [PMID 31501420]; TFEB (IntAct/BioGRID) [PMID 28514442, 33961781]; TGOLN2 (BioGRID) [PMID 35696571]; TH (HPRD) [PMID 14675149]; TIAM1 (IntAct/BioGRID) [PMID 28514442, 33961781, 35271311, 36931259]; TICRR (BioGRID) [PMID 35271311]; TJP1 (IntAct/BioGRID) [PMID 36931259]; TJP2 (IntAct/BioGRID/HPRD) [PMID 15324660, 17353931]; TKFC (BioGRID) [PMID 22863883].
YWHAB interacts with TKT (BioGRID) [PMID 24981860]; TMCC1 (IntAct/BioGRID) [PMID 36931259]; TMCC3 (IntAct/BioGRID) [PMID 36931259]; TNFAIP3 (BioGRID/HPRD) [PMID 8702721, 18029035, 19615732]; TNIP3 (IntAct) [PMID 19615732]; TNK1 (IntAct/BioGRID) [PMID 25852190, 32707033]; TNS2 (IntAct/BioGRID) [PMID 28330616, 28675297]; TNS3 (IntAct/BioGRID) [PMID 36931259]; TP53 (BioGRID) [PMID 17898864]; TP53BP2 (IntAct/BioGRID) [PMID 24255178, 35271311, 36931259]; TPD52L1 (IntAct/BioGRID/HPRD) [PMID 12963375, 24255178]; TRAK1 (IntAct/BioGRID) [PMID 35271311, 36931259]; TRAPPC1 (BioGRID) [PMID 35271311]; TRAPPC10 (IntAct/BioGRID) [PMID 28514442, 33961781]; TRAPPC11 (BioGRID) [PMID 35271311]; TRAPPC2 (BioGRID) [PMID 35271311]; TRAPPC2B (BioGRID) [PMID 35271311]; TRAPPC4 (BioGRID) [PMID 35271311]; TRAPPC8 (BioGRID) [PMID 35271311]; TRIM25 (IntAct/BioGRID) [PMID 22810585, 29117863]; TRIM32 (IntAct/BioGRID) [PMID 23444366, 24255178]; TRIM33 (BioGRID) [PMID 35831314]; TRIM67 (BioGRID) [PMID 36215168]; TRIP11 (IntAct/BioGRID) [PMID 28514442, 33961781]; TRIP12 (IntAct/BioGRID) [PMID 36931259].
YWHAB interacts with TRPM7 (IntAct/BioGRID) [PMID 36931259]; TSC1 (BIND/IntAct/BioGRID/HPRD) [PMID 12176984, 15324660, 28514442, 33961781, 35271311]; TSC2 (BIND/IntAct/BioGRID/HPRD) [PMID 12176984, 12364343, 12438239, 12468542, 12582162, 15324660 and 8 more]; TTC28 (IntAct/BioGRID) [PMID 24255178, 36931259]; TUBA1A (IntAct) [PMID 15324660]; TUBA3C (BioGRID) [PMID 15324660]; TUBB (IntAct/BioGRID/HPRD) [PMID 15324660]; TUBB4B (BioGRID) [PMID 22863883]; UACA (IntAct/BioGRID) [PMID 28514442, 33961781]; UAP1 (IntAct/BioGRID) [PMID 36931259]; UBA52 (DIP/HPRD) [PMID 15324660, 26455799]; UBB (DIP/HPRD) [PMID 15324660, 26455799]; UBC (IntAct/DIP/BioGRID/HPRD) [PMID 15324660, 26455799]; UBE2E1 (BioGRID) [PMID 31202814]; UBE2M (BioGRID) [PMID 28581483]; UCP2 (BIND/BioGRID/HPRD) [PMID 10785390]; UCP3 (BIND/BioGRID/HPRD) [PMID 10785390]; ULK3 (BioGRID) [PMID 36736316]; UNC119 (DIP) [PMID 26455799]; UNC119B (DIP) [PMID 26455799]; UNK (BioGRID) [PMID 25737280]; URI1 (BioGRID) [PMID 27780869]; USP12 (IntAct/BioGRID) [PMID 28514442, 33961781]; USP31 (IntAct/BioGRID) [PMID 36931259]; USP32 (IntAct/BioGRID) [PMID 19615732].
YWHAB interacts with USP43 (IntAct/BioGRID) [PMID 19615732, 28514442, 30135474, 33961781, 36931259]; USP46 (BioGRID) [PMID 35271311]; USP54 (IntAct/BioGRID) [PMID 24255178, 35271311, 36931259]; USP6NL (IntAct/BioGRID) [PMID 36931259]; USP8 (IntAct/BioGRID) [PMID 15324660, 17353931, 24255178, 26214742, 28514442, 33961781 and 2 more]; UVRAG (IntAct/BioGRID) [PMID 28514442, 33961781, 36931259]; VAPA (BioGRID) [PMID 35271311]; VAPB (BioGRID) [PMID 35271311]; VASH2 (IntAct/BioGRID) [PMID 28514442, 33961781]; VCAM1 (IntAct/BioGRID) [PMID 19738201, 22623428]; VCP (BioGRID) [PMID 23383273]; VIM (IntAct/BioGRID) [PMID 21112954, 36931259]; VIPAS39 (IntAct/BioGRID) [PMID 24255178]; VIRMA (IntAct/BioGRID) [PMID 28514442, 29507755, 33961781, 36931259]; VPS13D (IntAct/BioGRID) [PMID 28514442, 33961781, 36931259]; VPS33B (IntAct/BioGRID) [PMID 24255178]; WASF1 (IntAct/BioGRID) [PMID 28514442, 33961781, 35271311]; WASF2 (IntAct/BioGRID) [PMID 28514442, 33961781, 35271311]; WASF3 (IntAct/BioGRID) [PMID 28514442, 33961781]; WDR20 (IntAct/BioGRID) [PMID 19615732]; WDR37 (IntAct/BioGRID) [PMID 28514442, 33961781]; WDR6 (HPRD) [PMID 11912194]; WDR62 (IntAct/BioGRID) [PMID 24255178, 28514442, 33961781, 35271311, 36931259]; WDR76 (BioGRID) [PMID 27248496]; WDR77 (IntAct/BioGRID/HPRD) [PMID 15324660].
YWHAB interacts with WEE1 (IntAct/BioGRID/HPRD) [PMID 10775038, 15324660, 17353931, 36931259]; WNK1 (IntAct/BioGRID) [PMID 24255178, 28514442, 33961781, 35271311, 36931259]; WWC1 (IntAct/BioGRID) [PMID 24366813]; WWC2 (IntAct/BioGRID) [PMID 28514442, 33961781, 35271311, 36931259]; WWTR1 (BioGRID) [PMID 33961781]; XRCC5 (BioGRID) [PMID 35831314]; YAF2 (BioGRID) [PMID 27684187]; YAP1 (IntAct/DIP/BioGRID) [PMID 17974916, 19439659, 20048001, 24255178, 24366813, 25796446 and 7 more]; YWHAE (IntAct/DIP/BioGRID/HPRD) [PMID 11912194, 12507503, 17085597, 17979178, 20936779, 24255178 and 9 more]; YWHAG (IntAct/DIP/BioGRID/HPRD) [PMID 15324660, 17085597, 24255178, 24981860, 26344197, 26455799 and 5 more]; YWHAH (IntAct/DIP/BioGRID) [PMID 17979178, 24255178, 26344197, 26455799, 26496610, 28514442 and 3 more]; YWHAQ (IntAct/DIP/BioGRID) [PMID 17085597, 20618440, 22863883, 24255178, 26455799, 28514442 and 4 more]; YWHAZ (IntAct/DIP/BioGRID/HPRD) [PMID 11912194, 20618440, 24255178, 26344197, 26455799, 26496610 and 6 more]; ZBTB21 (IntAct/BioGRID) [PMID 28514442, 33961781, 35271311, 36931259]; ZCCHC8 (IntAct/BioGRID) [PMID 24255178]; ZFP36 (BioGRID/HPRD) [PMID 11886850, 14688255, 17170118]; ZFP36L1 (BioGRID) [PMID 17030608]; ZFP36L2 (IntAct/BioGRID) [PMID 24255178, 28514442, 29449217, 33961781, 36931259]; ZNF106 (IntAct/BioGRID) [PMID 36931259]; ZNF146 (IntAct/BioGRID) [PMID 36931259]; ZNF395 (IntAct/BioGRID) [PMID 17531190, 28514442, 33961781]; ZNF629 (IntAct/BioGRID) [PMID 36931259]; ZNF638 (IntAct/BioGRID) [PMID 28514442, 33961781, 35271311]; ZRANB1 (BioGRID) [PMID 35944360]; ZRANB2 (BioGRID) [PMID 35831314].
YWHAB interacts with ZYX (IntAct/BioGRID) [PMID 36931259].
YWHAB is in a complex with ACTB (CORUM) [PMID 17620012]; BANF1 (CORUM) [PMID 17620012]; BCCIP (CORUM) [PMID 17620012]; CDC37 (CORUM) [PMID 14743216, 17620012]; EMD (CORUM) [PMID 17620012]; G3BP1 (CORUM) [PMID 17620012]; HNRNPK (CORUM) [PMID 17620012]; HSP90AA1 (CORUM) [PMID 14743216]; HSP90AB1 (CORUM) [PMID 14743216]; HSPA4 (CORUM) [PMID 14743216]; LMNB1 (CORUM) [PMID 17620012]; LSM2 (CORUM) [PMID 17620012]; LSM8 (CORUM) [PMID 17620012]; MAP2K5 (CORUM) [PMID 14743216]; MAP3K3 (CORUM) [PMID 14743216]; MARK2 (CORUM) [PMID 14743216]; PDRG1 (CORUM) [PMID 14743216]; PFDN2 (CORUM) [PMID 14743216]; SAP130 (CORUM) [PMID 17620012]; SNRPD1 (CORUM) [PMID 17620012]; SSB (CORUM) [PMID 17620012]; TRAF7 (CORUM) [PMID 14743216]; YWHAE (CORUM) [PMID 14743216, 17620012]; YWHAG (CORUM) [PMID 14743216]; YWHAH (CORUM) [PMID 14743216].
YWHAB is in a complex with YWHAQ (CORUM) [PMID 14743216]; YWHAZ (CORUM) [PMID 14743216]; ZRANB2 (CORUM) [PMID 17620012].